muscle cell of abdominal 2 ventral oblique muscle 1
Drosophila melanogaster, FlyBase phenotype annotations (phenotypic class, or the anatomical structure affected)

Any muscle cell (FBbt:00005074) that is part of some abdominal 2 ventral oblique muscle 1 (FBbt:00058520).

Identifier: FBbt:00000702
Synonyms: A2 VO1 cell
Parent terms: is a muscle cell of A1-7 ventral oblique muscle 1; is a abdominal 2 ventral oblique muscle cell; part of abdominal 2 ventral oblique muscle 1

Genes whose perturbation gives this phenotype (2):
- insc (inscuteable): insc<3> PMID:7615665
- rho (rhomboid): rho<5> PMID:8426233
